# GOMF_HYDROLASE_ACTIVITY_ACTING_ON_CARBON_NITROGEN_BUT_NOT_PEPTIDE_BONDS_IN_LINEAR_AMIDES

Organism: Mus musculus
Source: MSigDB 2026.2.Mm, GO molecular function

hydrolase activity, acting on carbon-nitrogen (but not peptide) bonds, in linear amides

Members (72):
Aadac, Acer1, Acer2, Acer3, Acr, Acy1, Acy3, Afmid, Aga, Amdhd2, Asah1, Asah2, Asns, Aspa, Aspg, Asrgl1, Btd, Cad, Cat, Ctps1, Faah, Fhit, Gls, Gls2, Hdac1,
Hdac10, Hdac11, Hdac2, Hdac3, Hdac4, Hdac5, Hdac6, Hdac7, Hdac8, Hdac9, Hint1, Hint2, Hint3, Klk1, Klk1b11, Klk1b5, Naaa, Naalad2, Nadsyn1, Ndst1, Ndst2, Ndst3, Ndst4, Ngly1, Nit1,
Nit2, Ntan1, Ntaq1, Park7, Pdf, Pglyrp1, Pglyrp2, Pglyrp3, Pglyrp4, Pigl, Pm20d1, Pter, Qrsl1, Sirt1, Sirt2, Sirt4, Sirt5, Sirt6, Tgm2, Upb1, Vnn1, Vnn3

Exact source: GO:0016811
